microRNA set: Hspa4l
Species: Mus musculus
Database: miEAA, miRTarBase mature

microRNAs (1):
- mmu-miR-425-5p
